Organism: Danio rerio
Source: Gene Ontology annotations
Aspect: biological process
Evidence codes: IBA biological aspect of ancestor; IEA electronic annotation; ISS sequence or structural similarity

Genes annotated directly (6):
- gdnfa (glial cell derived neurotrophic factor a): involved in, ISS; IBA
- gdnfb (glial cell derived neurotrophic factor b): involved in, IBA
- sulf2a (sulfatase 2a): involved in, IEA
- sulf2b (sulfatase 2b): involved in, IEA
- artna: involved in, IBA
- nrtn (neurturin): involved in, IEA

Further genes annotated to more specific terms (1):
gdf15

GO term: glial cell-derived neurotrophic factor receptor signaling pathway
The series of molecular signals initiated by a ligand binding to a glial cell-derived neurotrophic factor receptor.
Identifier: GO:0035860
Synonyms: GDNF receptor signaling pathway; glial cell derived neurotrophic factor receptor signaling pathway; glial cell line-derived neurotrophic factor receptor signalling pathway; glial cell-derived neurotrophic factor receptor signalling pathway
Parent terms: is a cell surface receptor protein tyrosine kinase signaling pathway
Child terms with annotated genes: GDF15-GFRAL signaling pathway (1)
